# BTN3A3 (butyrophilin subfamily 3 member A3)

Organism: Homo sapiens
Source: TFLink, small- and large-scale evidence

Targets (9):
- ABL2 (ABL proto-oncogene 2, non-receptor tyrosine kinase)
- ATM (ATM serine/threonine kinase)
- EPHB2 (EPH receptor B2)
- HPSE2 (heparanase 2 (inactive))
- IRAG1 (inositol 1,4,5-triphosphate receptor associated 1)
- MADCAM1 (mucosal vascular addressin cell adhesion molecule 1)
- NFKB1 (nuclear factor kappa B subunit 1)
- RRAS2 (RAS related 2)
- SSPN (sarcospan)
